microRNA: hsa-miR-140-3p
Species: Homo sapiens
Database: ENCORI (starBase), predicted sites supported by Argonaute CLIP-seq

Targets (1727):
AACS, AAK1, AASDHPPT, ABCA1, ABCA2, ABCB8, ABCC5, ABCD3, ABHD15, ABHD2, ABI2, ABL1, ABL2, ABLIM1, AC008575.1, AC008695.1, AC008758.1, AC009779.3, AC015813.2, AC048338.1, AC048338.2, AC068946.2, AC091167.2, AC093512.2, AC098850.3,
AC118553.2, ACBD5, ACER2, ACKR3, ACSL1, ACSL4, ACTN2, ACTR1B, ACVR1B, ACVR2B, ADAM10, ADAM17, ADAM19, ADAMTS1, ADAMTS6, ADAR, ADARB1, ADCY3, ADCY6, ADCY9, ADGRL2, ADGRL3, ADM2, ADO, AEN,
AFDN, AFF3, AFF4, AGFG1, AGGF1, AGL, AGO1, AGO2, AGPAT5, AGPS, AK2, AK3, AK4, AKAP11, AKAP13, AKAP5, AL049844.1, AL135905.2, ALDH1A3, ALDOA, ALG2, ALPK3, AMDHD2, AMFR, AMIGO2,
AMPD2, ANAPC13, ANKFY1, ANKRD13B, ANKRD52, ANLN, ANP32E, AP2B1, AP3S2, AP5M1, APC, APLP2, APMAP, APP, APPBP2, AQP4, AQR, AREL1, ARF3, ARF5, ARFGAP2, ARGLU1, ARHGAP18, ARHGAP19, ARHGAP29,
ARHGDIB, ARHGEF12, ARHGEF37, ARHGEF7, ARID1A, ARID2, ARID3B, ARL1, ARL2BP, ARL4C, ARL5B, ARL6IP1, ARMC1, ARPC1A, ARPC5, ARPC5L, ARPP19, ARRDC3, ASB1, ASPH, ATAD1, ATF3, ATF7, ATG9A, ATL2,
ATL3, ATN1, ATOSA, ATOSB, ATP13A3, ATP1B1, ATP1B3, ATP2A2, ATP2B1, ATP2B4, ATP6AP2, ATP6V0D1, ATP6V1A, ATP6V1C1, ATP7B, ATP8B2, ATP9A, ATPAF1, ATXN1, ATXN10, ATXN1L, ATXN7L3, ATXN7L3B, AUNIP, AURKB,
AZIN1, B2M, B4GALT1, B4GALT5, BAG3, BAHD1, BAZ2B, BCAT1, BCAT2, BCL2, BCL2L2, BCOR, BDNF, BEND3, BEND7, BET1L, BHMT2, BICD2, BID, BIN1, BIRC3, BLCAP, BMERB1, BNC1, BNIP2,
BPNT2, BRCA1, BRD3, BRD7, BRF1, BSN, BTBD7, BTF3L4, BTG1, C1orf21, C21orf91, C2orf69, C4orf46, C5orf24, C6orf120, C9orf40, CAB39, CABP7, CADM2, CADM3, CALM1, CALU, CAMLG, CAMTA2, CAND1,
CANX, CAPRIN1, CAPZA1, CAPZA2, CAPZB, CARD10, CASD1, CASP7, CAVIN1, CBL, CBX5, CCDC117, CCDC138, CCDC144A, CCDC32, CCDC47, CCDC71L, CCDC80, CCDC85C, CCN2, CCNB1, CCND1, CCNJ, CCNL2, CCPG1,
CCSER2, CCT6A, CD274, CD276, CD47, CD59, CD70, CD82, CD99L2, CDC14B, CDC25A, CDC42EP3, CDC42SE2, CDIPT, CDK12, CDK14, CDK19, CDK5R1, CDK5RAP3, CDK6, CDKN1A, CDS2, CDX2, CELF1, CELF2,
CEP350, CERS6, CGGBP1, CHAC1, CHD2, CHIC1, CHL1, CHMP3, CHMP4B, CHRAC1, CHRNA2, CHST1, CHST3, CHTF8, CHUK, CHURC1, CIAO1, CIAO3, CILK1, CIP2A, CIPC, CIRBP, CITED4, CKAP4, CKS1B,
CLASP1, CLCN3, CLDN1, CLDND1, CLIC5, CLIP1, CLIP4, CLN6, CLNS1A, CLPTM1L, CLSTN1, CLTC, CMPK2, CMTM4, CMTM6, CMTM7, CMTM8, CNEP1R1, CNN2, CNN3, CNOT6L, CNP, CNPY3, CNTN1, COASY,
COL21A1, COL4A1, COL5A1, COL5A2, COLGALT1, COMMD2, COPZ1, CORO1C, CORO2B, COX10, COX11, COX15, CPA4, CPD, CPE, CPEB2, CPNE3, CRB3, CRCP, CREB3L2, CRKL, CRTAP, CRTC3, CRY2, CSGALNACT2,
CSNK1E, CSNK1G3, CTBP1, CTBP2, CTDSP1, CTDSP2, CTHRC1, CTNNA1, CTPS1, CTPS2, CTR9, CTSB, CTSD, CTSF, CUL4B, CUX1, CXADR, CXCL11, CXCL2, CXCL8, CXXC5, CYB561, CYB561A3, CYB5B, CYB5D1,
CYCS, CYLD, CYREN, CYTH3, DAAM1, DAZAP2, DBT, DCAF16, DCAF7, DCAF8, DCBLD1, DCBLD2, DCP2, DCTD, DCUN1D1, DDIT4, DDX3X, DDX5, DDX52, DEK, DENND11, DENND6A, DENR, DERPC, DGKD,
DGKQ, DHX34, DHX37, DHX9, DIABLO, DIAPH1, DICER1, DIDO1, DIP2A, DISP2, DKC1, DLD, DLG3, DLGAP1, DMKN, DMTF1, DMWD, DMXL1, DNAJA1, DNAJC24, DNAJC30, DNAJC5, DNAJC6, DNAJC9, DNM1,
DNM3, DNMT1, DNMT3A, DOCK9, DPP8, DPY19L3, DRP2, DSC2, DSN1, DUSP6, DUT, DYNC1I2, DYNC1LI2, DYNLL2, E2F1, E2F7, EBF3, ECT2, EDEM3, EDNRA, EEIG2, EFCAB14, EFHD2, EFNA3, EFNA5,
EFNB2, EGR1, EHMT1, EIF2AK2, EIF2B1, EIF3J, EIF4B, EIF4EBP2, EIF4ENIF1, EIF4H, EIF5A, ELAVL2, ELL2, ELOA, ELOVL1, ELOVL7, ELP2, EMC1, EMP1, EN2, ENAH, ENOX2, ENPP4, ENSA, ENTPD6,
ENTR1, EP300, EPB41L2, EPDR1, EPHA3, EPHA4, EPS15, ERBIN, ERC1, ERG28, ERGIC3, ERI1, ERI3, ERLIN2, ERO1A, ERRFI1, ESYT2, ETF1, ETNK1, ETNPPL, ETV5, EXD2, EXOG, EXOSC6, EXTL3,
EZH1, F11R, FAABTP, FADS1, FAF2, FAM120A, FAM168A, FAM169A, FAM199X, FAM20B, FAM217B, FAM219A, FAM220A, FAM222B, FAM234B, FAM76A, FAM76B, FAM91A1, FANCA, FAR1, FARP1, FBN2, FBXO21, FBXO28, FBXO31,
FBXO34, FBXW11, FBXW2, FCHSD2, FEM1A, FEM1B, FGFR1OP2, FIGNL2, FJX1, FKBP1A, FKBP5, FLCN, FLVCR1, FNDC3A, FNIP1, FOXG1, FOXK2, FOXN3, FOXO1, FOXO3, FOXP1, FOXQ1, FRAT2, FSTL4, FUBP1,
FXYD6, FYCO1, FYRD1, FYTTD1, FZD1, FZD4, G3BP1, GAB1, GAB2, GABARAPL1, GABPA, GABRB3, GALC, GALK1, GALNT16, GALNT2, GAN, GAPVD1, GARIN2, GARRE1, GASK1B, GATA2, GATA3, GATAD1, GATD1,
GCNT3, GDI1, GDPD1, GGA1, GGA3, GHITM, GID4, GID8, GINS1, GIT1, GJA1, GJC1, GLCE, GLG1, GLRA3, GLS, GLUL, GMCL1, GMEB1, GMFB, GNAI3, GNB4, GNE, GNG7, GNS,
GOLGA1, GOLGA3, GOLGA8A, GOLGB1, GOLIM4, GOLT1B, GOPC, GOT1, GPCPD1, GPNMB, GPRC5A, GPRIN1, GRAMD2A, GRAMD2B, GRAMD4, GRHL2, GRIA2, GRIA4, GRIN2A, GRIN3A, GRIPAP1, GRK2, GRPEL2, GTPBP1, GUF1,
GXYLT1, H2AZ2, H3-3B, H6PD, HAND2, HAUS2, HAUS3, HBP1, HCLS1, HEATR5A, HECA, HERC4, HES6, HEY1, HGS, HIF1A, HIF1AN, HILPDA, HIP1, HIPK1, HIPK3, HLF, HLTF, HMGA1, HMGCS1,
HMGN1, HMGN3, HMGXB4, HNRNPA1, HNRNPA2B1, HNRNPA3, HNRNPAB, HNRNPC, HNRNPD, HNRNPH3, HNRNPK, HNRNPUL2, HOOK1, HOXA11, HOXA9, HOXB7, HOXD13, HPCAL1, HPS4, HS2ST1, HS3ST3B1, HS6ST2, HSDL1, HSP90AA1, HSP90AB1,
HSPG2, HYOU1, IBA57, IBTK, IDI1, IER3IP1, IFNAR1, IGF1, IGFBP2, IGFBP4, IL13RA1, IL1R1, IL6R, IL6ST, IMP3, INAVA, ING3, ING5, INO80D, INSIG1, INSR, INTS14, INTS6, IP6K2, IPO11,
IPO9, IQSEC3, IRAK1, IRAK2, IREB2, IRF2BP2, IRF4, ISCA1, ISCU, ISG20L2, ISOC1, IST1, ITGA2, ITGAV, ITGB1, ITGB8, ITIH5, ITM2B, ITPRIPL2, JADE1, JADE3, JAG1, JAGN1, JAK1, JARID2,
JOSD1, JRK, JTB, KANSL3, KAT7, KAZN, KBTBD8, KCNK1, KCNMA1, KCTD10, KCTD12, KCTD20, KDELR2, KDM2A, KDM5A, KDM5B, KDM7A, KDR, KEAP1, KHDRBS3, KIAA0232, KIAA1143, KIAA1958, KIAA2013, KIDINS220,
KIF1B, KIF1C, KIF21A, KIF2A, KIF3A, KIF3B, KIF5A, KLF13, KLF4, KLF5, KLF6, KLHL21, KLHL28, KLHL3, KLHL42, KLHL9, KMT5A, KMT5B, KPNA1, KPNA3, KPNA4, KPNA6, KPNB1, KRAS, KRT10,
KRT222, KTI12, LAMC1, LARP1, LARP4, LARP4B, LARS2, LATS2, LCOR, LCP1, LDAF1, LEMD3, LGALSL, LGR4, LHFPL2, LIFR, LIMCH1, LIN28B, LNPEP, LONRF2, LPL, LPP, LRR1, LRRC1, LRRC20,
LRRC4, LRRC7, LSM11, LTN1, LUC7L3, LUZP1, LYPLA1, LYRM2, LYRM7, M6PR, MACROH2A1, MAF, MAFG, MAGI1, MAGT1, MANEAL, MAP1A, MAP1B, MAP2K1, MAP2K2, MAP2K7, MAP3K2, MAP3K20, MAP3K21, MAP3K9,
MAP4K3, MAP4K4, MAP9, MAPK1, MAPK12, MAPRE2, MARCHF6, MARCHF7, MARCKS, MARK3, MARVELD2, MAT2A, MAT2B, MAX, MBNL2, MBOAT2, MBP, MBTPS2, MCF2L, MCM2, MCM4, MDM4, MECP2, MED13, MED13L,
MED14, MED16, MED18, MEF2D, MESD, MET, METTL14, MEX3A, MFAP3, MFHAS1, MGA, MGAT1, MIA2, MIB1, MIER3, MIGA1, MIGA2, MINPP1, MKLN1, MKRN1, MLLT10, MLLT3, MLXIP, MMADHC, MMP16,
MMRN2, MOB3B, MOB4, MOCS2, MON2, MORC3, MOSMO, MPZL1, MRFAP1, MRFAP1L1, MRPL32, MRPL35, MRPL57, MRS2, MRTO4, MS4A7, MSI2, MSMO1, MT3, MTAP, MTCH1, MTCL2, MTDH, MTERF4, MTMR1,
MTMR3, MTR, MTSS2, MTURN, MTUS1, MTX3, MUL1, MVB12B, MYADM, MYCBP2, MYL12A, MYLK, MYO9A, MYO9B, MYRF, NAA16, NAA50, NAB1, NADK2, NAP1L1, NAP1L2, NAP1L4, NAPB, NAPEPLD, NATD1,
NBEAL1, NCAM1, NCBP1, NCEH1, NCKAP5L, NCLN, NCOA3, NDC1, NDFIP1, NDRG3, NDRG4, NDST1, NDUFA10, NDUFA9, NEBL, NECAB1, NEK9, NF1, NF2, NFAT5, NFKB1, NFKBIA, NFKBIB, NFYA, NGRN,
NHLRC2, NHSL3, NIN, NIP7, NKRF, NKTR, NME4, NMNAT1, NOL9, NONO, NOTCH2, NOVA2, NPR3, NR1D2, NR2C2, NR2F2, NR3C1, NR5A2, NRARP, NRCAM, NREP, NRIP1, NRP2, NSD2, NSUN4,
NT5DC1, NTN1, NTRK2, NUAK1, NUBP1, NUCLEOLIN, NUDCD3, NUDT21, NUDT4, NUFIP2, NUP153, NUP188, NUP210, NUP58, NXPE3, OCRL, OGA, OLR1, ONECUT2, ONECUT3, OPN3, ORMDL1, ORMDL3, OSBPL8, OTUB1,
OTUD3, OTUD6B, OTUD7B, OTULINL, OXNAD1, OXSR1, PABIR2, PACS1, PACSIN1, PAFAH1B1, PAFAH1B2, PAG1, PAIP2B, PAK2, PALLD, PALM2AKAP2, PARD6B, PARD6G, PARG, PARP12, PARVA, PATL1, PAWR, PBRM1, PCDH1,
PCDH10, PCGF5, PCID2, PCMT1, PCMTD2, PCNX1, PCSK1, PCYOX1, PCYT1A, PDCD7, PDCL, PDE1C, PDE3A, PDE4D, PDGFB, PDGFC, PDK1, PDK4, PDLIM5, PDPK1, PDS5A, PDSS2, PDXK, PEA15, PEAK1,
PEG3, PELI1, PEX26, PFKFB3, PFKFB4, PFN1, PGAP6, PGM2L1, PGM3, PGRMC1, PHACTR2, PHACTR4, PHC3, PHF13, PHF6, PHF8, PHIP, PHLDA1, PI4KB, PIANP, PIGC, PIGM, PIK3C2B, PIK3R3, PIKFYVE,
PIM2, PIM3, PIP4K2A, PIP4K2B, PIP5K1A, PITPNM3, PJA2, PKD1, PKD2, PKDCC, PKIA, PKN2, PLA2G15, PLCL1, PLCXD3, PLD6, PLEK, PLEKHA1, PLEKHA5, PLEKHG1, PLK2, PLPP2, PLSCR3, PM20D2, PMF1,
PNMA2, PODXL, POFUT1, POLE3, POLM, POLR1F, POLR1G, POLR2D, POLR2K, POLR3H, POMK, POPDC1, POU2F1, PPIF, PPM1A, PPM1F, PPM1H, PPM1L, PPP1CB, PPP1CC, PPP1R15B, PPP1R3B, PPP2R2A, PPP2R2C, PPP3CB,
PPP3R1, PPP4R2, PPP4R3B, PPP6C, PPP6R3, PPTC7, PRDM10, PRDX1, PREPL, PRKAA1, PRKAA2, PRKACB, PRKAR2A, PRKAR2B, PRKCD, PRKCI, PRKG1, PRLR, PROSER1, PROX1, PRP4K, PRR11, PRRC2C, PRUNE1, PSD3,
PSKH1, PSMD5, PSMD7, PSMF1, PTBP1, PTBP3, PTEN, PTGES, PTGFRN, PTMA, PTP4A1, PTPN1, PTPN11, PTPN3, PTPN9, PTPRE, PTPRJ, PTPRZ1, PUDP, PUM2, PURA, PURG, PWWP3A, PYCR1, QDPR,
QKI, QSER1, QTRT2, R3HDM1, RAB10, RAB11A, RAB11FIP1, RAB11FIP5, RAB12, RAB14, RAB18, RAB22A, RAB23, RAB2A, RAB3GAP1, RAB40C, RAB5B, RAB7A, RAB8B, RACGAP1, RANBP3, RANBP6, RAP2A, RAP2B, RAPGEF1,
RAPGEF5, RAPGEF6, RAPH1, RARB, RASAL2, RBBP5, RBBP9, RBFOX2, RBL1, RBL2, RBM12, RBM14, RBM14-RBM4, RBM15B, RBM24, RBM25, RBM3, RBM33, RBM4, RBMS1, RBPJ, RC3H1, RC3H2, RCCD1, RCN3,
RCOR1, RDX, RECK, REEP1, REEP4, REEP5, REL, RELCH, RER1, RETREG3, REV3L, RFX1, RFX7, RGMB, RGS2, RGS5, RHOA, RHOG, RICTOR, RIMOC1, RIT1, RMND5A, RNASEL, RNF14, RNF144A,
RNF144B, RNF152, RNF182, RNF19A, RNF220, RNF24, RNF38, RNF43, RNF44, RNF7, RNMT, ROBO4, RPA1, RPL15, RPL22, RPL28, RPL34, RPRD1A, RPS23, RPS6KA3, RPS6KB1, RPTOR, RRAGC, RRAS2, RREB1,
RRM2B, RRP1B, RSAD1, RSPRY1, RTF1, RTN1, RTN4, RUBCN, RUBCNL, RUSC1, RXRA, RYBP, RYK, S100PBP, SACS, SAMD4A, SAMD8, SAR1A, SAR1B, SARAF, SART3, SASH1, SATB2, SBDS, SCAF11,
SCAMP1, SCAMP2, SCAMP4, SCAMP5, SCARB1, SCD5, SCN9A, SCRN1, SDC4, SDE2, SEC23A, SEC61A1, SEC62, SECISBP2, SECISBP2L, SEMA3C, SEMA3D, SEMA4B, SEMA6A, SEMA6D, SEPTIN10, SEPTIN11, SERF2, SERINC1, SERINC5,
SERP1, SERPINE1, SERTAD3, SERTAD4, SETD2, SETDB1, SF3A1, SF3B3, SFT2D3, SGK1, SGPL1, SGPP1, SGTB, SH3BP2, SH3BP4, SH3GL1, SH3GLB1, SH3PXD2A, SH3RF3, SHANK2, SHC1, SHTN1, SIK2, SKA2, SKAP2,
SKIL, SLAIN1, SLC12A2, SLC12A7, SLC16A2, SLC1A3, SLC1A4, SLC20A2, SLC25A1, SLC25A14, SLC25A25, SLC25A3, SLC25A36, SLC2A13, SLC2A3, SLC2A4, SLC2A4RG, SLC30A1, SLC30A6, SLC35B2, SLC35B4, SLC35D4, SLC35E1, SLC38A1, SLC38A2,
SLC39A10, SLC39A13, SLC41A1, SLC5A3, SLC6A8, SLC6A9, SLC71A1, SLC7A1, SLC7A11, SLC7A2, SLC7A6, SLC7A8, SLC8A1, SLC9A1, SLK, SLTM, SMAD2, SMAD5, SMARCA2, SMARCC1, SMARCC2, SMC1A, SMCHD1, SMCR8, SMG1,
SMIM13, SMIM14, SMIM15, SMOC1, SMPD1, SNCA, SNRK, SNRNP70, SNX1, SNX2, SNX22, SNX25, SNX27, SNX3, SNX6, SOCS5, SON, SORT1, SOX4, SP1, SP3, SPAG9, SPIN1, SPIRE1, SPOP,
SPOPL, SPP1, SPPL3, SPRED1, SPRED2, SPRING1, SPRY1, SPRY4, SPTBN1, SPTLC1, SRP14, SRP19, SRP72, SRPRA, SRRM4, SRSF1, SRSF10, SS18, SS18L1, SSH2, SSH3, SSR1, SSR2, SSR3, SSX2IP,
STAG2, STARD4, STAU1, STK17B, STK25, STK38, STK38L, STK4, STK40, STOM, STON2, STRAP, STRN3, STX12, STX17, STX1B, STXBP1, SUDS3, SULF2, SUMF2, SUMO1, SUMO3, SUPT7L, SURF4, SUV39H2,
SUZ12, SYDE1, SYF2, SYN1, SYVN1, TAB2, TACC1, TADA1, TAF8, TAOK1, TATDN2, TAX1BP3, TBC1D16, TBC1D20, TBC1D24, TBC1D9B, TBK1, TBL1XR1, TBX3, TCEA1, TCEAL1, TCF4, TDG, TEAD1, TENT4A,
TET3, TFRC, TGFBR1, TGIF2, TGOLN2, THAP2, THAP5, THOC7, TIAM2, TIGAR, TIMM10B, TIMP2, TM2D3, TM4SF18, TM9SF3, TMBIM1, TMBIM6, TMCC3, TMED10, TMED7, TMEFF2, TMEM109, TMEM129, TMEM167A, TMEM178B,
TMEM183A, TMEM184B, TMEM245, TMEM250, TMEM255A, TMEM256-PLSCR3, TMEM268, TMEM41B, TMEM43, TMEM50A, TMEM63C, TMEM65, TMEM68, TMEM87A, TMEM9B, TMF1, TMOD2, TMOD3, TMPPE, TMTC1, TMUB2, TNFAIP3, TNIK, TNKS2, TNPO1,
TNRC6A, TNRC6B, TOB2, TOLLIP, TOMM20, TOMM70, TOP1, TOP2B, TOX4, TP53BP1, TP53INP1, TPD52L2, TPM1, TPM3, TPRG1L, TRAFD1, TRAK2, TRAM2, TRIAP1, TRIB1, TRIM11, TRIM23, TRIM25, TRIM3, TRIM44,
TRIM65, TRIM71, TRIP12, TRNT1, TRPM7, TRPS1, TSPAN13, TSPO, TSPYL5, TTC21B, TTC28, TTC39C, TTC7A, TTC8, TTL, TTPAL, TTYH3, TUBA1A, TULP4, TVP23B, TXLNA, TXLNG, TYRO3, TYW3, UBAP2L,
UBE2C, UBE2G1, UBE2G2, UBE2J2, UBE2L6, UBE2Q1, UBE3C, UBE4A, UBFD1, UBL3, UBL4A, UBN1, UBN2, UBQLN1, UBQLN2, UBR3, UBR4, UBR5, UBXN7, UCHL1, UCK2, UHMK1, UNC119B, UNC13B, UNC50,
UNC5C, UNKL, UQCRC1, USO1, USP1, USP14, USP2, USP22, USP31, USP34, USP53, VAMP2, VANGL2, VAPA, VAT1, VCF1, VCPIP1, VEZF1, VKORC1L1, VLDLR, VMA21, VNN3P, VPS13B, VPS41, VRK3,
VTA1, WASF1, WASF3, WBP1L, WDFY1, WDFY3, WDR26, WDR36, WDR37, WDR45B, WEE1, WLS, WNT5A, WRAP73, WSB1, WTAP, WWC3, XBP1, XPO4, XPOT, XRCC5, XYLT1, YAP1, YKT6, YME1L1,
YPEL5, YRDC, YTHDF3, YWHAB, YWHAG, YWHAZ, YY1, ZBTB10, ZBTB18, ZBTB21, ZBTB34, ZBTB35, ZBTB38, ZBTB39, ZC3H14, ZC3H4, ZC3H7B, ZC3HAV1L, ZCCHC24, ZDHHC17, ZDHHC21, ZFAND5, ZFP30, ZFP91, ZFPM2,
ZFYVE21, ZHX3, ZIC2, ZKSCAN2, ZMAT3, ZMIZ1, ZMYM4, ZNF12, ZNF124, ZNF146, ZNF16, ZNF181, ZNF207, ZNF227, ZNF24, ZNF254, ZNF264, ZNF273, ZNF302, ZNF320, ZNF33B, ZNF367, ZNF384, ZNF417, ZNF436,
ZNF439, ZNF451, ZNF460, ZNF490, ZNF512B, ZNF514, ZNF584, ZNF618, ZNF621, ZNF626, ZNF639, ZNF644, ZNF652, ZNF708, ZNF709, ZNF714, ZNF740, ZNF746, ZNF770, ZNF772, ZNF829, ZNF91, ZRANB1, ZSCAN22, ZSCAN29,
ZXDA, ZXDB
